# UBC13-MMS2 complex

Organism: Homo sapiens
Source: Enrichr library Jensen COMPARTMENTS
Set type: proteins located in a subcellular compartment
Resource: http://compartments.jensenlab.org/

Genes (25):
- RNF111 (ring finger protein 111)
- UBE2I (ubiquitin conjugating enzyme E2 I)
- UBE2E1 (ubiquitin conjugating enzyme E2 E1)
- UBE2E3 (ubiquitin conjugating enzyme E2 E3)
- UBE2K (ubiquitin conjugating enzyme E2 K)
- CHFR (checkpoint with forkhead and ring finger domains)
- UBC (ubiquitin C)
- TP53BP1 (tumor protein p53 binding protein 1)
- UBA52 (ubiquitin A-52 residue ribosomal protein fusion product 1)
- UBE2W (ubiquitin conjugating enzyme E2 W)
- PEDS1 (plasmanylethanolamine desaturase 1)
- TENT4A (terminal nucleotidyltransferase 4A)
- BRCA2 (BRCA2 DNA repair associated)
- RAD18 (RAD18 E3 ubiquitin protein ligase)
- RAD52 (RAD52 DNA repair protein)
- UBE2N (ubiquitin conjugating enzyme E2 N)
- UBB (ubiquitin B)
- RNF4 (ring finger protein 4)
- SUMO2 (small ubiquitin like modifier 2)
- H3BMM0
- UBE2V2 (ubiquitin conjugating enzyme E2 V2)
- OTUB1 (OTU deubiquitinase, ubiquitin aldehyde binding 1)
- UBE2V1 (ubiquitin conjugating enzyme E2 V1)
- RPS27A (ribosomal protein S27a)
- UBE2E2 (ubiquitin conjugating enzyme E2 E2)
